Organism: Homo sapiens
Source: Enrichr library lncHUB lncRNA Co-Expression
Set type: genes whose expression correlates most with the named gene across public RNA-seq samples
Resource: https://amp.pharm.mssm.edu/lnchub/

Genes (100):
PODN, AOC3, OMD, AQP7, SYNE3, SEMA3C, ABCA10, LGALS12, PLIN4, FSTL1, HTRA3, GHR, PALMD, GRK5, PLIN1, GPAM, MFAP5, VEGFD, MEDAG, CPED1, PMP22, FOXO1, ANGPTL5, FBLN2, HSPA12B,
RECK, VKORC1L1, PCDH18, AHNAK, ADAMTS5, CHRDL1, LAMA4, PDE3B, ABCA6, EPB41L2, ABCC9, LYVE1, TRARG1, TGFBR3, LAMA2, SCARA5, SEMA3G, PLAAT5, C14orf180, EEA1, GPD1, FBN1, ELMOD3, DCN, SNTB2,
GYG2, OR2M2, RBMS3, TNXB, CIDEA, CD36, CD248, TBC1D2B, KCNIP2, ABCD2, FOXN3, CLMP, CD209, DDR2, ACVR1C, CD300LG, ITSN1, LIPE, EXOSC7, ANO6, FLRT2, DPT, ADIPOQ, SIK2, VIT,
EBF2, PI16, CIDEC, RBMS1, ACACB, CFD, EMILIN2, PLSCR4, LPL, CLEC3B, MMD, SVEP1, GSN, ADGRD1, EBF1, ECM2, FABP4, PCOLCE2, TGFBR2, ABCA8, SLC19A3, ADH1B, ABCA9, PRKAR2B, LEP

Set: ABCA9-AS1
